Organism: Homo sapiens
Source: Probes & Drugs

Targets (12):
- AMPC: biochemical pActivity 4.3
- CHRM1 (cholinergic receptor muscarinic 1): biochemical pActivity 5.1
- CYP3A4 (cytochrome P450 family 3 subfamily A member 4): biochemical pActivity 5.9
- ESR1 (estrogen receptor 1): biochemical pActivity 4.61
- GUCY1A2 (guanylate cyclase 1 soluble subunit alpha 2): agonist
- HIF1A (hypoxia inducible factor 1 subunit alpha): biochemical pActivity 6.5
- LMNA (lamin A/C): biochemical pActivity 5.2
- NFO: biochemical pActivity 5.0
- NPSR1 (neuropeptide S receptor 1): biochemical pActivity 4.7
- PTGS1 (prostaglandin-endoperoxide synthase 1): biochemical pActivity 4.62
- TDP1 (tyrosyl-DNA phosphodiesterase 1): biochemical pActivity 5.05
- THRB (thyroid hormone receptor beta): biochemical pActivity 7.9

Compound: MOLSIDOMINE
